# fragmentation of sleep/wake states

Organism: Mus musculus
Source: Mouse Genome Informatics, Mammalian Phenotype annotations of single-gene genotypes

short bouts of sleep/wake stages with an increased number of transitions among these stages compared to controls

Genes whose perturbation gives this phenotype (11):
- Hcrtr2 (hypocretin (orexin) receptor 2): Hcrtr2<tm1Tesc>/Hcrtr2<tm1Tesc> PMID:21368172
- Lep (leptin): Lep<ob>/Lep<ob> PMID:16293682
- Cacna1b (calcium channel, voltage-dependent, N type, alpha 1B subunit): Cacna1b<tm1Ksw>/Cacna1b<tm1Ksw> PMID:12890773
- P2rx7 (purinergic receptor P2X, ligand-gated ion channel, 7): P2rx7<tm1.1(P2RX7)Jde>/P2rx7<tm2.1(P2RX7*)Jde> PMID:29079688
- Frrs1l (ferric-chelate reductase 1 like): Frrs1l<tm1b(EUCOMM)Hmgu>/Frrs1l<tm1b(EUCOMM)Hmgu> PMID:30692144
- Mbnl2 (muscleblind like splicing factor 2): Mbnl2<tm1.1Sws>/Mbnl2<tm1.1Sws> PMID:22884328
- Hlb130: Hlb130/?
- Cacna1g (calcium channel, voltage-dependent, T type, alpha 1G subunit): Cacna1g<tm1.1Stl>/Cacna1g<tm1.1Stl> PMID:15677322
- Bmal1 (basic helix-loop-helix ARNT like 1): Bmal1<tm1Bra>/Bmal1<tm1Bra> PMID:16944268
- Hcrt (hypocretin): Hcrt<tm1Ywa>/Hcrt<tm1Ywa> PMID:16556901; Hcrt<tm1Ywa>/Hcrt<tm1Ywa> PMID:21368172
- Chrnb2 (cholinergic receptor nicotinic beta 2 subunit): Chrnb2<tm1.1Cont>/Chrnb2<tm1.1Cont> PMID:20603624

Identifier: MP:0009436
Parent terms: is a abnormal sleep pattern
